thrombopoietin receptor activity
Gallus gallus, Gene Ontology annotations

Combining with the glycoprotein thrombopoietin and transmitting the signal from one side of the membrane to the other to initiate a change in cell activity.

Identifier: GO:0038164
Parent terms: is a cytokine receptor activity
Aspect: molecular function
Evidence codes: IEA electronic annotation

Genes annotated directly (1):
- MPL (MPL proto-oncogene, thrombopoietin receptor): enables, IEA
